aortic root size
Homo sapiens, Harmonizome dataset GAD Gene-Disease Associations

The aortic root size is the size of the part of the ascending aorta beginning at the aortic annulus and extending to the sinotubular junction (Experimental Factor Ontology, EFO_0005037)

Set type: disease
Association: gene-disease associations curated from genetic association studies
Measurement: genetic association by data aggregation from genome-wide association and other genetic association studies

Genes (10):
CEP120, HMGA2, LOXL1, PALMD, PDE3A, PPIC, SGSM2, SMG6, SRR, TSR1
